Organism: Homo sapiens
Source: miEAA, NPInter mature

microRNAs (13):
- hsa-miR-1228-3p
- hsa-miR-1275
- hsa-miR-193b-3p
- hsa-miR-194-3p
- hsa-miR-28-3p
- hsa-miR-3139
- hsa-miR-3151-5p
- hsa-miR-329-3p
- hsa-miR-362-3p
- hsa-miR-4261
- hsa-miR-486-3p
- hsa-miR-708-3p
- hsa-miR-939-5p

microRNA set: TIE1
